microRNA set: mir-3544
Organism: Rattus norvegicus
Source: miEAA, miRBase Family precursor

microRNAs (1):
rno-mir-3544
